# PPFIA1

Organism: Homo sapiens
Source: miEAA, miRTarBase mature

microRNAs (3):
hsa-miR-142-3p, hsa-miR-18a-3p, hsa-miR-324-3p
